Organism: Saccharomyces cerevisiae S288C
Source: Alliance of Genome Resources disease annotations
Evidence codes: IEA electronic annotation

Associated genes (2):
- GSY2 (glycogen (starch) synthase GSY2): implicated via orthology, IEA based on GYS1 (Hsa)
- GSY1 (glycogen (starch) synthase GSY1): implicated via orthology, IEA based on GYS1 (Hsa)

Disease: muscle glycogen storage disease
A glycogen storage disease charaterized by childhood-onset condition with exercise intolerance, arrhythmia, cardiomyopathy, and sudden death that has material basis in homozygous mutation in the GYS1 gene which encodes muscle glycogen synthase, on chromosome 19q13.
Identifier: DOID:0061272
Synonyms: Glycogen Storage Disease 0, Muscle; GLYCOGEN STORAGE DISEASE DUE TO MUSCLE AND HEART GLYCOGEN SYNTHASE DEFICIENCY; GSD 0b; GSD0B; GYS1-RELATED CONDITION; Muscle Glycogen Synthase Deficiency
Parent terms: is a autosomal recessive disease; is a glycogen storage disease
